Transcription factor: ZFAT (zinc finger and AT-hook domain containing)
Species: Homo sapiens
Database: ChEA3 tissue library, colon
Content: genes co-expressed with the factor in samples of this tissue

Co-expressed genes (300):
GPATCH2L, FRG1HP, L3HYPDH, CDKAL1, MTHFD2L, SUGT1, METTL15, CCDC18, RPL23AP82, SLC38A6, TBCK, PIBF1, RP11-1023L17.1, ARID4B, TRNT1, ZNF586, AK9, STX17, EFCAB11, TRMT11, DET1, SLC25A51, PTPN4, EPC1, PPP1R2,
TIMM23B, ZNG1F, BMS1P1, MTERF1, ULK4, DFFB, MRPL46, OSGEPL1, LINS1, GANC, ZNG1C, ST7L, ARMH4, TTC17, POLR1HASP, DNAAF4, ST3GAL6, RP11-849H4.2, SRP54-AS1, ERCC8, TBC1D31, TUBGCP5, RP11-449H3.3, TTC5, ANKRD26,
MRPS31P5, DNAJC24, RAD51B, FERRY3, UBE3D, ELF2, ANAPC10, HAUS2, HMBOX1, ZBTB45P1, CCNT2, ATAD2B, ACYP2, CDH8, GPATCH2, RP11-252A24.2, MBD5, TTLL5, SLC25A53, UGGT2, ZNF649, NAA16, LLPH, ZNF507, ALG9,
HACE1, CHMP4A, ZSCAN5A, SDCCAG8, RP11-111F5.5, CCDC7, ADAT1, NOTCH2NLA, DHX36, ZNF417, RP3-449O17.1, ECD, RIT1, GTF2H2C, SLC44A3-AS1, ZNF226, C12orf43, GJB7, ZNF658, SMIM8, ZNF23, SPRTN, AC093642.5, NSRP1, PRR4,
GCFC2, INTS4, RP11-145E5.5, CCDC91, PIGL, GTF2E1, GUSBP1, ELOC, USP6NL, ZNF721, ATP7A, TMLHE, MRPL36, RP11-286N22.8, PSTK, ARL17B, POMK, ORC3, RP11-578F21.1, ASCC1, NAALADL2, HEMK2, DNM3, DLEU1, SGO1,
ZFP64, TTN, DCUN1D1, WDFY2, SPRYD4, EXOSC3, RPL23AP53, POU2F1, SCAPER, PIGBOS1, JSRP1, LIPT1, HERC2P4, RP11-315D16.2, SOCS4, BPHL, ZNF292, SMG1P1, ZNF786, NKAPP1, WRN, ABHD13, TENT2, SLC35E2A, ZSWIM1,
TATDN1, CTC-487M23.8, DOP1A, STXBP4, WDR70, METTL14, RPTOR, TSLIG1, ATXN1, SPIDR, CWC22, MFSD8, DR1, OGFOD1, SDAD1, TMEM191C, PRPF18, ZNF232, SFXN5, DNM1P51, TAMM41, ALG11, KIF27, MINDY4, OTUB1,
IGSF22, RASA4DP, PHC3, HAUS3, MPV17, GTPBP8, ZNF518A, TMEM258, ANKRD18A, ANKMY1, SAMD12, STAU2, RSBN1L, VPS13B, RP11-308D16.2, UBR3, MMACHC, QTMAN, GATB, OXNAD1, C14orf93, MRFAP1L1, RNF169, DDX20, INHCAP,
ZNHIT6, SDHAF4, SLC25A15, ZNF346, SYNJ2BP-COX16, GPR158, RP11-196G11.1, CACUL1, PTRH2, RP11-474G23.1, RP1-34B20.21, COPS5, GRHL2, ZNF969P, C17orf75, ZNF687, ACTR3C, AC245100.1, PRMT3, RP11-381O7.3, TTLL4, SHPRH, PEDS1, RP11-244H3.4, RP11-33B1.1,
ZBTB45, TSGA10, PA2G4P4, PEX14, ABCC11, TTC14, TCERG1, CYB5R4, IMMP1L, HYKK, RBM48, DMAC1, RP11-504P24.3, UBE2Q2P16, MSL2, SUPT3H, AC241585.1, RNASEH2B, TMEM187, PRPF40A, FNDC3B, NBEA, DIP2C-AS1, FBXL13, SLC29A3,
RETREG3, DTNBP1, HDAC2, ZNF345, NPHP3-ACAD11, HIKESHI, FSAF1, FHIT, ANKRD36C, PPIL6, EMC4, POLE2, PHIP, USP45, PRORP, PCBD2, CARS1, NVL, UPP2, DNAH14, ANKRD36B, GPN1, STX7, DUS4L, LONRF3,
RAB33B, ZNF321P, CNOT4, RP11-1134I14.2, NEK1, IFT74, UBE2Q2P2, MRE11, ZNF718, WWOX, ARHGAP11B, ZRANB3, POLR2D, AL358852.1, RP11-561C5.4, H4C5, RP11-73B2.6, PTPDC1, FXYD5, ZNF407, CARINH, TBC1D19, MTHFD1, NGLY1, MIX23
